Organism: Homo sapiens
Source: miEAA, miRWalk GO mature

microRNAs (52):
- hsa-let-7a-5p
- hsa-let-7b-5p
- hsa-let-7c-5p
- hsa-let-7d-5p
- hsa-miR-1-3p
- hsa-miR-100-5p
- hsa-miR-1229-3p
- hsa-miR-124-3p
- hsa-miR-125b-5p
- hsa-miR-1260b
- hsa-miR-128-3p
- hsa-miR-1296-5p
- hsa-miR-1303
- hsa-miR-1307-3p
- hsa-miR-148a-3p
- hsa-miR-149-5p
- hsa-miR-15b-5p
- hsa-miR-16-5p
- hsa-miR-17-3p
- hsa-miR-181b-5p
- hsa-miR-182-3p
- hsa-miR-186-5p
- hsa-miR-18a-3p
- hsa-miR-193b-5p
- hsa-miR-21-5p
- hsa-miR-221-3p
- hsa-miR-222-3p
- hsa-miR-24-3p
- hsa-miR-25-3p
- hsa-miR-26a-5p
- hsa-miR-27a-3p
- hsa-miR-27b-3p
- hsa-miR-30a-5p
- hsa-miR-30d-5p
- hsa-miR-30e-5p
- hsa-miR-31-5p
- hsa-miR-320a-3p
- hsa-miR-34a-5p
- hsa-miR-378a-3p
- hsa-miR-378c
- hsa-miR-422a
- hsa-miR-425-5p
- hsa-miR-484
- hsa-miR-501-5p
- hsa-miR-505-3p
- hsa-miR-615-3p
- hsa-miR-652-3p
- hsa-miR-744-5p
- hsa-miR-92a-3p
- hsa-miR-92b-3p
- hsa-miR-941
- hsa-miR-99a-5p

microRNA set: GO0042274 ribosomal small subunit biogenesis
